sinusitis
Rattus norvegicus, Rat Genome Database disease ontology annotations

A paranasal sinus disease involving inflammation of the paranasal sinuses resulting from bacterial, fungal, viral infection, allergic or autoimmune issues. Symptoms can include fever, weakness, fatigue, cough and congestion. There may also be mucus drainage in the back of the throat, called postnasal drip.

Identifier: DOID:0050127
Synonyms: Sinusitides
Parent terms: is a paranasal sinus disease; is a Inflammation; is a Respiratory Tract Infections
Child terms with annotated genes: maxillary sinusitis (1); Rhinosinusitis (54); ethmoid sinusitis (1)
Evidence codes: ISO sequence orthology

Genes annotated directly (30):
- Il1b (interleukin 1 beta): ISO PMID:16358839
- Muc5b (mucin 5B, oligomeric mucus/gel-forming): ISO PMID:17063754
- Cxcl6 (C-X-C motif chemokine ligand 6): ISO PMID:19153309
- Azgp1 (alpha-2-glycoprotein 1, zinc-binding): ISO from CTD PMID:18391768
- Nr3c1 (nuclear receptor subfamily 3, group C, member 1): ISO PMID:18396779
- Chia (chitinase, acidic): severity, ISO PMID:19379605
- Il2 (interleukin 2): ISO PMID:11758471
- Cfb (complement factor B): ISO PMID:14510109
- Ccdc39 (coiled-coil domain 39 molecular ruler complex subunit): ISO from ClinVar PMID:16199547
- Cftr (CF transmembrane conductance regulator): ISO from CTD PMID:16083808; ISO from ClinVar PMID:1695717 | susceptibility, ISO PMID:11773581
- Scnn1g (sodium channel epithelial 1 subunit gamma): ISO from ClinVar PMID:12473862
- Lta (lymphotoxin alpha): susceptibility, ISO PMID:11037831
- Plaur (plasminogen activator, urokinase receptor): ISO PMID:21711960
- Mmp9 (matrix metallopeptidase 9): ISO PMID:20392482
- Ccl4 (C-C motif chemokine ligand 4): ISO PMID:19786211
- Tlr2 (toll-like receptor 2): ISO PMID:14743629
- Ltc4s (leukotriene C4 synthase): ISO PMID:17063752
- Tlr9 (toll-like receptor 9): ISO PMID:17283572; ISO PMID:18416964
- Scgb3a2 (secretoglobin, family 3A, member 2): ISO PMID:21385388
- Il13 (interleukin 13): ISO from CTD PMID:20358028 | susceptibility, ISO PMID:20358028
- Dnah1 (dynein, axonemal, heavy chain 1): ISO from ClinVar PMID:25741868
- Sftpa1 (surfactant protein A1): ISO PMID:17599561
- Met (MET proto-oncogene, receptor tyrosine kinase): ISO from CTD PMID:18391768
- Pdgfb (platelet derived growth factor subunit B): ISO PMID:21255638
- Pip (prolactin induced protein): ISO from CTD PMID:18391768
- Dkc1 (dyskerin pseudouridine synthase 1): ISO from ClinVar PMID:25741868
- Sftpd (surfactant protein D): ISO PMID:17599561
- Tlr4 (toll-like receptor 4): ISO PMID:14743629; ISO PMID:16301373
- Plau (plasminogen activator, urokinase): ISO PMID:21711960
- Ppp1r9b (protein phosphatase 1, regulatory subunit 9B): ISO from CTD PMID:18391768

Further genes annotated to more specific terms (50):
- Il21 (interleukin 21)
- Tlr7 (toll-like receptor 7)
- Il22 (interleukin 22)
- Ptgdr2 (prostaglandin D2 receptor 2)
- Il1rn (interleukin 1 receptor antagonist)
- Csta (cystatin A)
- Mbl2 (mannose binding lectin 2)
- Tnf (tumor necrosis factor)
- Serpine1 (serpin family E member 1)
- Spink5 (serine peptidase inhibitor, Kazal type 5)
- Hgf (hepatocyte growth factor)
- Ccl7 (C-C motif chemokine ligand 7)
- Rora (RAR-related orphan receptor A)
- Oxr1 (oxidation resistance 1)
- Tlr3 (toll-like receptor 3)
- Muc5ac (mucin 5AC, oligomeric mucus/gel-forming)
- Ccl20 (C-C motif chemokine ligand 20)
- Ptgs2 (prostaglandin-endoperoxide synthase 2)
- Il17a (interleukin 17A)
- Cyp27b1 (cytochrome P450, family 27, subfamily b, polypeptide 1)
- Cd8a (CD8 subunit alpha)
- Il10 (interleukin 10)
- Ptgds (prostaglandin D2 synthase)
- C4a (complement C4A (Rodgers blood group))
- Il5 (interleukin 5)
- Il22ra1 (interleukin 22 receptor subunit alpha 1)
- Tlr8 (toll-like receptor 8)
- Il6 (interleukin 6)
- Tlr5 (toll-like receptor 5)
- C3 (complement C3)
- Prnp (prion protein)
- Prkra (protein activator of interferon induced protein kinase EIF2AK2)
- Il1rl1 (interleukin 1 receptor-like 1)
- Pcdh1 (protocadherin 1)
- Cdhr3 (cadherin-related family member 3)
- Tlr6 (toll-like receptor 6)
- Prg2 (proteoglycan 2, pro eosinophil major basic protein)
- Il4 (interleukin 4)
- Anxa1 (annexin A1)
- Igf1 (insulin-like growth factor 1)
- Irak4 (interleukin-1 receptor-associated kinase 4)
- Tslp (thymic stromal lymphopoietin)
- Glcci1 (glucocorticoid induced 1)
- Il17f (interleukin 17F)
- Prdx6 (peroxiredoxin 6)
- Crlf2 (cytokine receptor-like factor 2)
- Cyp24a1 (cytochrome P450, family 24, subfamily a, polypeptide 1)
- RT1-Bb (RT1 class II, locus Bb)
- Mir19a (microRNA 19a)
- Alox5 (arachidonate 5-lipoxygenase)
